# protein localization to Golgi apparatus

Organism: Schizosaccharomyces pombe
Source: Gene Ontology annotations
Aspect: biological process
Evidence codes: IEA electronic annotation; IMP mutant phenotype

A process in which a protein is transported to, or maintained in, a location within the Golgi apparatus.

Genes annotated directly (1):
- gpp74 (VPS74p family protein): involved in, IMP (has input och1) PMID:32918581; IMP (has input mnn9) PMID:32918581; IMP (has input omh1) PMID:32918581; IEA

Identifier: GO:0034067
Synonyms: protein localisation in Golgi apparatus; protein localization in Golgi apparatus
Parent terms: is a protein localization to organelle
